Disease: familial male-limited precocious puberty
Species: Homo sapiens
Database: GenCC gene-disease validity submissions
Identifier: MONDO:0008303

Genes (1):
- LHCGR (luteinizing hormone/choriogonadotropin receptor): strong (autosomal dominant, Labcorp Genetics (formerly Invitae)) PMID:8607787 PMID:11200941; supportive (autosomal dominant, Orphanet); strong (autosomal dominant, PanelApp Australia) PMID:11041448
